Organism: Mus musculus
Source: miEAA, miRTarBase mature

microRNAs (3):
- mmu-miR-190a-5p
- mmu-miR-758-3p
- mmu-miR-7b-5p

microRNA set: Ddah1
